vitamin D 25-hydroxylase activity
Xenopus tropicalis, Gene Ontology annotations

Catalysis of the reaction: calciol (vitamin D3) + reduced [NADPH--hemoprotein reductase] + O2 = calcidiol + oxidized [NADPH--hemoprotein reductase] + H2O + H+.

Identifier: GO:0030343
Synonyms: cholecalciferol 25-hydroxylase activity; vitamin D3 25-hydroxylase activity
Parent terms: is a steroid hydroxylase activity
Aspect: molecular function
Evidence codes: IBA biological aspect of ancestor; IEA electronic annotation

Genes annotated directly (1):
- cyp2r1 (cytochrome P450 family 2 subfamily R member 1): enables, IEA; IBA
